# abnormal apical ectodermal ridge morphology

Organism: Mus musculus
Source: Mouse Genome Informatics, Mammalian Phenotype annotations of single-gene genotypes

any structural anomaly of the multilayered ectodermal region at the tip of a limb bud necessary for the proper development of the underlying mesenchyme

Genes whose perturbation gives this phenotype (18):
- Aktip (AKT interacting protein): Fts/Fts PMID:12413903
- Bmp7 (bone morphogenetic protein 7): Bmp7<tm1Kry>/Bmp7<tm1Kry> PMID:8792608
- Chuk (conserved helix-loop-helix ubiquitous kinase): Chuk<tm1Mka>/Chuk<tm1Mka> PMID:10195896
- Dync2i2 (dynein 2 intermediate chain 2): Dync2i2<tm1Blnw>/Dync2i2<tm1Blnw> PMID:28379358
- En1 (engrailed 1): En1<tm1Alj>/En1<tm1Alj> PMID:9362463; En1<tm3(En2)Alj>/En1<tm3(En2)Alj> PMID:8684466
- Fgfr2 (fibroblast growth factor receptor 2): Fgfr2<tm3Dsn>/Fgfr2<tm3Dsn> PMID:11180951
- Fuz (fuzzy planar cell polarity protein): Fuz<Gt(AN0439)Wtsi>/Fuz<Gt(AN0439)Wtsi> PMID:19877275
- Grem1 (gremlin 1, DAN family BMP antagonist): Grem1<tm1Azun>/Grem1<tm1Azun> PMID:15201225
- Hand2 (heart and neural crest derivatives expressed 2): Hand2<tm2Eno>/Hand2<tm2Eno> PMID:19211672
- Jag2 (jagged 2): Jag2<sm>/Jag2<sm>
- Lrp4 (low density lipoprotein receptor-related protein 4): Lrp4<mitt>/Lrp4<mitt> PMID:17119023; Lrp4<mte>/Lrp4<mte> PMID:17119023
- Mycn (Mycn proto-oncogene, bHLH transcription factor): Mycn<tm1Knd>/Mycn<tm1Knd> PMID:8404543
- Ps (polysyndactyly): Ps/Ps PMID:4309830
- Reck (reversion-inducing-cysteine-rich protein with kazal motifs): Reck<tm1.1Noda>/Reck<tm2.2Noda> PMID:23213437
- Rspo2 (R-spondin 2): Rspo2<tm1Nuv>/Rspo2<tm1Nuv> PMID:17904116; Rspo2<tm1Hoka>/Rspo2<tm1Hoka> PMID:18067586
- Sfn (stratifin): Sfn<Er>/Sfn<Er> PMID:6746880
- Sp8 (trans-acting transcription factor 8): Sp8<tm1Aman>/Sp8<tm1Aman> PMID:14597661
- Trp63 (transformation related protein 63): Trp63<tm2Brd>/Trp63<tm2Brd> PMID:18326838; Trp63<tm1Aam>/Trp63<tm1Aam> PMID:18326838

Further genes annotated to more specific terms (6):
- Dkk1 (dickkopf WNT signaling pathway inhibitor 1)
- Gas1 (growth arrest specific 1)
- Gli3 (GLI-Kruppel family member GLI3)
- Gpr161 (G protein-coupled receptor 161)
- Lrp6 (low density lipoprotein receptor-related protein 6)
- Tbx3 (T-box 3)

Identifier: MP:0001676
Synonyms: abnormal AER
Parent terms: is a abnormal limb bud morphology; is a abnormal ectoderm morphology
Child terms with annotated genes: absent apical ectodermal ridge (4); thick apical ectodermal ridge (4); thin apical ectodermal ridge (3)
